Organism: Homo sapiens
Source: Harmonizome dataset TISSUES Experimental Tissue Protein Expression Evidence Scores
Set type: tissue
Association: protein-tissue associations by integrating evidence from experimental studies
Measurement: association by data aggregation

Genes (346):
SYNE2, GCC1, NHERF4, KCNG3, TPR, TRGC2, CAMSAP1, EXOC5, NUMA1, IQGAP3, NRIP1, GPI, COQ10A, CIBAR1, ATOSA, RB1, AHNAK, KIF20B, RNF17, EIF3A, PRPF8, VCL, CLTC, CLTCL1, P4HA1,
AMPD3, DOCK6, LRPPRC, PHLDB2, PREX1, GCN1, ANXA6, EEA1, INPP5D, RNF41, VCP, ATM, LMNB2, PTPRC, COPA, SPATA17, ACTN1, RAD50, SDF4, IQGAP2, IGF2R, IQGAP1, EFTUD2, NES, EHD3,
IER2, SRP14, KRT25, LASP1, KRT24, KRT27, DTNB, KRT26, PFDN5, EHD1, IFITM1, RPS15A, TCFL5, GNLY, RPS3A, DDB1, JUND, PDIA2, KIF23, PDIA3, PDIA4, CX3CR1, DPPA2, KRT28, APOBR,
DAB2IP, SH3BGRL3, HLA-DPB1, IARS1, RPL27A, CCT5, CCT3, CCT2, CCT8, LITAF, CORO1A, MYOM2, CSE1L, TSC22D3, NKG7, MSN, CCL5, G6PD, RPL39, HADHA, RPL34, RPL35, NUP210L, RPL32, RPL30,
KTN1, RPLP1, RPLP2, MYD88, NPM1, USP7, SFPQ, CCND3, RPS27A, SH3BP1, HSP90AA1, HSPA5, HSPA8, SLC25A6, PNPLA8, ARPC2, FAU, SART3, TRIR, CNOT1, RASAL2, ATP5PB, ID2, NFKBIA, RPS7,
RPS6, DUSP1, DUSP2, TPT1, SYNGAP1, CAPN1, TYROBP, SND1, RPL10A, SRGN, TPP2, RPS5, RPS3, RPS9, RPS8, RPL28, RPL24, RPL27, RPL23, KLRF1, RUNX3, GZMB, RPL36A, EEF2, MTHFD1,
RPS13, RPS11, RPS16, RPS15, RPS14, UCP2, ARHGDIB, RPL41, YARS1, ALB, LAPTM5, SF3B3, TMA7, NUCLEOLIN, CLGN, RPS19, RPS18, GGACT, RPL14, RPL17, RPL11, RPL19, PLEKHA7, ADGRG1, GZMA,
RPS26P6, PTP4A2, EIF4A2, IRF7, VIM, SMARCA2, SMARCA5, CUL3, APMAP, TMSB4XP8, AKAP13, CST7, DOCK10, DOCK11, CKAP5, HNRNPK, HNRNPM, OAZ1, URI1, RPL8, PGK1, SNX32, RPS23, RPS21, RPS28,
RPS29, GLG1, TMSB4X, WDR1, COX6A1, RPL9, RPL6, ESYT2, KLRB1, RACK1, FTH1, S100A10, ITGAL, GRTP1, PSMD2, DHX15, NOP53, RPL4, RPL5, ACO2, JAK1, KLF2, EPRS1, SUPT16H, NUP210,
RPS25, RPS24, SLK, SNRPD2, CD247, TRBC1, TRBC2, STIP1, UBA52, HSPD1, PDXP, GDI2, BTG1, SH3KBP1, VPS13C, RPL17P9, RPL18A, KRT37, XRCC5, XRCC6, UBA6, UBA1, HOPX, RPL37A, AP2B1,
EFHD2, ANP32B, DAB1, HCLS1, RPS26, ANKRD20A1, ANKRD20A3P, PLAC8, NR6A1, FERMT3, DCTN1, ITGB2, ITGB7, FGB, ZNF33A, CALM2, S100A4, EEF1B2, XPO1, FCGR3A, RHOA, RBFOX2, C1orf35, RPL37, MYO9B,
STAG1, SLFN5, RPL35A, PFN1, DDAH2, GALNT9, ZFP36, COPB1, COPB2, NEFH, UGGT1, P4HB, RASSF5, CAP1, HSP90B1, IL2RB, U2SURP, RECQL, ACTR3, EIF1, MYO1D, MYO1G, NBEAL2, SPON2, MYL6,
ABHD17AP1, CAND1, RAC2, EIF3L, UTRN, PYGB, ANXA2, ATP5F1A, PRF1, LMNB1, ATP5F1E, KRT18, ABHD17A, CYBA, ARHGAP45, RAP1B, H3-3A, B2M, PSAP, TXNIP, CLIC1, AP2A1, ARHGAP22, H3-5, H3-3B,
ACLY, PRPF6, ARL6IP5, LONP1, TKT, UBR4, TOMM7, EIF3F, CHCHD2P9, ANXA1, UBC, UBB, TMSB10, TRIM28, TRIM29, MYL12A, CANX, DDX5, HLA-E, IPO5, NUP93

Set: large granular lymphocyte
A type of white blood cell that contains granules with enzymes that can kill tumor cells or microbial cells. (BRENDA Tissue and Enzyme Source Ontology, BTO_0004717)
